Organism: Mus musculus
Source: Mouse Genome Informatics, Mammalian Phenotype annotations of single-gene genotypes

Genes whose perturbation gives this phenotype (47):
- Sphkap (SPHK1 interactor, AKAP domain containing): Sphkap<tm1.1Nina>/Sphkap<tm1.1Nina> PMID:28396589
- Slc2a4 (solute carrier family 2 (facilitated glucose transporter), member 4): Slc2a4<tm1Mch>/Slc2a4<+> PMID:15562255
- Lep (leptin): Lep<ob>/Lep<ob> PMID:19103808; Lep<ob>/Lep<ob> PMID:17465682
- Pik3cb (phosphatidylinositol-4,5-bisphosphate 3-kinase catalytic subunit beta): Pik3cb<tm1.1Ehi>/Pik3cb<tm1.1Ehi> PMID:18780892
- Slc8a1 (solute carrier family 8 (sodium/calcium exchanger), member 1): Slc8a1<tm1Herc>/Slc8a1<+> PMID:21659499
- Ghrl (ghrelin): Ghrl<tm1Mko>/Ghrl<tm1Mko> PMID:17130496
- Pde3b (phosphodiesterase 3B, cGMP-inhibited): Pde3b<tm1Yhc>/Pde3b<tm1Yhc> PMID:17143332
- Irs2 (insulin receptor substrate 2): Irs2<tm1Tka>/Irs2<tm1Tka> PMID:11078455; Irs2<M1Btlr>/Irs2<M1Btlr>
- Hadh (hydroxyacyl-Coenzyme A dehydrogenase): Hadh<Gt(RRM279)Byg>/Hadh<Gt(RRM279)Byg> PMID:21990309
- Aldh1b1 (aldehyde dehydrogenase 1 family, member B1): Aldh1b1<tm1.1(KOMP)Vlcg>/Aldh1b1<tm1.1(KOMP)Vlcg> PMID:26518685
- Oprm1 (opioid receptor, mu 1): Oprm1<tm1Jep>/Oprm1<tm1Jep> PMID:19221053
- Sytl4 (synaptotagmin-like 4): Sytl4<tm1Tiz>/Sytl4<tm1Tiz> PMID:16216924
- Atf4 (activating transcription factor 4): Atf4<tm1Tow>/Atf4<tm1Tow> PMID:19726872
- Ceacam2 (CEA cell adhesion molecule 2): Ceacam2<tm1Snaj>/Ceacam2<tm1Snaj> PMID:20381490
- Kcnh6 (potassium voltage-gated channel, subfamily H (eag-related), member 6): Kcnh6<em1Jkya>/Kcnh6<em1Jkya> PMID:30590050
- Tlr2 (toll-like receptor 2): Tlr2<tm1Kir>/Tlr2<tm1Kir> PMID:20407745
- Rpl13a (ribosomal protein L13A): Rpl13a<tm1.1Jesc>/Rpl13a<tm1.1Jesc> PMID:27820699
- Vamp4 (vesicle-associated membrane protein 4): Vamp4<em1Tax>/Vamp4<em1Tax> PMID:36053215
- Abhd6 (abhydrolase domain containing 6): Abhd6<tm1a(EUCOMM)Hmgu>/Abhd6<tm1a(EUCOMM)Hmgu> PMID:24814481; Abhd6<tm1a(EUCOMM)Hmgu>/Abhd6<+> PMID:24814481
- Ins2 (insulin II): Ins2<tm1Jja>/Ins2<tm1Jja> PMID:11272179
- Gnao1 (guanine nucleotide binding protein, alpha O): Gnao1<tm3Lbi>/Gnao1<tm3Lbi> PMID:21220323
- Or12d17 (olfactory receptor family 12 subfamily D member 17): Or12d17<em1Cya>/Or12d17<em1Cya> PMID:35108512
- Arfgef3 (ARFGEF family member 3): Arfgef3<tm1Hong>/Arfgef3<tm1Hong> PMID:24711543
- Sirt1 (sirtuin 1): Sirt1<tm1Mcby>/Sirt1<tm1Mcby> PMID:18335035
- Mir184 (microRNA 184): Mir184<tm1Ics>/Mir184<tm1Ics> PMID:24361012
- Dpp4 (dipeptidylpeptidase 4): Dpp4<tm1Nwa>/Dpp4<tm1Nwa> PMID:10823914
- Ace (angiotensin I converting enzyme): Ace<tm1Unc>/Ace<+> PMID:15522949
- Mir375 (microRNA 375): Mir375<tm1Stf>/Mir375<tm1Stf> PMID:19289822
- Kcnj11 (potassium inwardly rectifying channel, subfamily J, member 11): Kcnj11<Y12stop>/Kcnj11<Y12stop> PMID:17503968
- Pgr (progesterone receptor): Pgr<tm1Bwo>/Pgr<tm1Bwo> PMID:12438645
- Pdzd2 (PDZ domain containing 2): Pdzd2<Gt(S3-7A1)Sor>/Pdzd2<Gt(S3-7A1)Sor> PMID:19932150; Pdzd2<Gt(S7-9G1)Sor>/Pdzd2<Gt(S7-9G1)Sor> PMID:19932150
- Mapk13 (mitogen-activated protein kinase 13): Mapk13<tm2.1Lex>/Mapk13<tm2.1Lex> PMID:19135240
- Slc39a8 (solute carrier family 39 (metal ion transporter), member 8): Slc39a8<tm1.1Brvo>/Slc39a8<tm1.1Brvo> PMID:35784893
- Abcc8 (ATP-binding cassette, sub-family C member 8): Abcc8<tm1.1Fmas>/Abcc8<tm1.1Fmas> PMID:23903354
- Sstr5 (somatostatin receptor 5): Sstr5<tm1Hawi>/Sstr5<tm1Hawi> PMID:12511609; Sstr5<tm1Fcb>/Sstr5<tm1Fcb> PMID:12035032
- Ccdc80 (coiled-coil domain containing 80): Ccdc80<tm1Ftrm>/Ccdc80<tm1Ftrm> PMID:22753645
- Aqp7 (aquaporin 7): Aqp7<tm1Chan>/Aqp7<tm1Chan> PMID:17576812
- Kcnb1 (potassium voltage gated channel, Shab-related subfamily, member 1): Kcnb1<tm1Dgen>/Kcnb1<tm1Dgen> PMID:17767909
- C1qtnf9 (C1q and tumor necrosis factor related protein 9): C1qtnf9<tm1(KOMP)Vlcg>/C1qtnf9<tm1(KOMP)Vlcg> PMID:24473438
- Thra (thyroid hormone receptor alpha): Thra<tm1.1Fcas>/Thra<tm1.1Fcas> PMID:21914860
- C1qtnf5 (C1q and tumor necrosis factor related protein 5): C1qtnf5<tm1(KOMP)Vlcg>/C1qtnf5<tm1(KOMP)Vlcg> PMID:27143553
- Atxn2 (ataxin 2): Atxn2<tm1.1Aub>/Atxn2<tm1.1Aub> PMID:18250099
- Hprt1 (hypoxanthine phosphoribosyltransferase 1): Hprt1<tm1(Ins2-HBEGF)Herr>/Y PMID:20364121
- Lepr (leptin receptor): Lepr<tm1Jke>/Lepr<tm1Jke> PMID:22326958
- Kcnk16 (potassium channel, subfamily K, member 16): Kcnk16<tm1.1Lex>/Kcnk16<tm1.1Lex> PMID:28928238
- Dhtkd1 (dehydrogenase E1 and transketolase domain containing 1): Dhtkd1<tm1Zgwg>/Dhtkd1<tm1Zgwg> PMID:29661920
- Insr (insulin receptor): Insr<tm1Dac>/Insr<+> PMID:18477811; Insr<M2Btlr>/Insr<M2Btlr>

Phenotype: increased insulin secretion
greater production or release of this hormone secreted by beta cells of the pancreas, that promotes glucose utilization, protein synthesis, and the formation and storage of neutral lipids
Identifier: MP:0003058
Synonyms: elevated insulin secretion
Parent terms: is a abnormal insulin secretion
